Compound: histaprodifen
Species: Homo sapiens
Database: Probes & Drugs

Targets (6):
- HRH1 (histamine receptor H1): agonist; biochemical pActivity 5.7
- GPM3: biochemical pActivity 5.55
- HRH2 (histamine receptor H2): biochemical pActivity 4.46
- ADRA1D (adrenoceptor alpha 1D): biochemical pActivity 5.45
- HTR1B (5-hydroxytryptamine receptor 1B): biochemical pActivity 4.85
- HTR2A (5-hydroxytryptamine receptor 2A): biochemical pActivity 5.19
